T cell costimulation
Sus scrofa, Gene Ontology annotations

The process of providing, via surface-bound receptor-ligand pairs, a second, antigen-independent, signal in addition to that provided by the T cell receptor to augment T cell activation.

Identifier: GO:0031295
Synonyms: T cell co-stimulation; T lymphocyte costimulation; T-cell co-stimulation; T-cell costimulation; T-lymphocyte costimulation
Parent terms: is a lymphocyte costimulation; is a positive regulation of T cell activation
Child terms with annotated genes: CD4-positive, alpha-beta T cell costimulation (1)
Aspect: biological process
Evidence codes: IBA biological aspect of ancestor; IEA electronic annotation; ISS sequence or structural similarity

Genes annotated directly (6):
- CAV1 (caveolin 1): involved in, ISS
- CD28 (CD28 molecule): involved in, IBA
- CD5 (CD5 molecule): involved in, IBA
- DPP4 (dipeptidyl peptidase 4): involved in, ISS; IEA
- ICOS (inducible T cell costimulator): involved in, IEA; IBA
- TNFRSF13C (TNF receptor superfamily member 13C): involved in, IBA

Genes annotated directly: involved in, IEA (7):
- CARD11 (caspase recruitment domain family member 11)
- CD24
- CD274 (CD274 molecule)
- CD80 (CD80 molecule)
- HHLA2 (HHLA2 member of B7 family)
- TMIGD2 (transmembrane and immunoglobulin domain containing 2)
- VAV1 (vav guanine nucleotide exchange factor 1)

Further genes annotated to more specific terms (1):
CD81
